# muscle cell of abdominal 4 ventral oblique muscle 1

Organism: Drosophila melanogaster
Source: FlyBase phenotype annotations (phenotypic class, or the anatomical structure affected)

Any muscle cell (FBbt:00005074) that is part of some abdominal 4 ventral oblique muscle 1 (FBbt:00058604).

Genes whose perturbation gives this phenotype (2):
- insc (inscuteable): insc<3> PMID:7615665
- rho (rhomboid): rho<5> PMID:8426233

Identifier: FBbt:00000792
Synonyms: A4 VO1 cell
Parent terms: is a muscle cell of A1-7 ventral oblique muscle 1; is a abdominal 4 ventral oblique muscle cell; part of abdominal 4 ventral oblique muscle 1
